microRNA: hsa-miR-4783-3p
Species: Homo sapiens
Database: DIANA-TarBase v9

Targets supported by HITS-CLIP (2):
POLR2J2, POLR2J2-UPK3BL1
